Metabotropic glutamate receptor 4 (mGluR4)
Therapeutic Target Database, literature-reported target

Gene: GRM4
Synonyms: mGluR4; Group III metabotropic glutamate receptor 4; GPRC1D
Class: GPCR glutamate
Function: Ligand binding causes a conformation change that triggers signaling via guanine nucleotide-binding proteins (G proteins) and modulates the activity of down-stream effectors. Signaling inhibits adenylate cyclase activity. G-protein coupled receptor for glutamate.

Drugs by highest clinical status
Phase 2: DT-1687 (modulator)
Investigative: PMID21688779C22a (modulator (allosteric modulator)); VU0361737 (modulator (allosteric modulator)); PMID20638279C11 (modulator (allosteric modulator)); ADX-88178 (modulator); FP0429 (agonist); VU0092145 (modulator (allosteric modulator)); VU0359516 (modulator (allosteric modulator)); VU0400195 (modulator (allosteric modulator)); Lu AF21934 (modulator (allosteric modulator)); (2S,1'R,2'S)-2-(2'-phosphonocyclopropyl)glycine (inhibitor); PMID22465637C1 (modulator (allosteric modulator)); PMID20638279C7 (modulator (allosteric modulator)); VU0364770 (modulator (allosteric modulator)); VU0155041 (modulator (allosteric modulator)); VU0001171 (modulator (allosteric modulator)); CPPG (antagonist); PHCCC (modulator (allosteric modulator)); 2-methyl-6-(phenylethynyl)pyridine (modulator (allosteric modulator)); LSP4-2022 (agonist); (S)-3,4-DCPG (agonist); ACPT-I (agonist); LSP1-2111 (agonist); MAP4 (antagonist); MPPG (antagonist); L-AP4 (agonist); L-CCG-I (agonist); L-serine-O-phosphate (agonist)
